proteasome complex
Sus scrofa, Gene Ontology annotations

A large multisubunit complex which catalyzes protein degradation, found in eukaryotes, archaea and some bacteria. In eukaryotes, this complex consists of the barrel shaped proteasome core complex and one or two associated proteins or complexes that act in regulating entry into or exit from the core.

Identifier: GO:0000502
Synonyms: proteasome
Parent terms: is a intracellular protein-containing complex; is a endopeptidase complex
Child terms with annotated genes: proteasome core complex (19); proteasome accessory complex (24); nuclear proteasome complex (1); cytosolic proteasome complex (1); spermatoproteasome complex (4)
Aspect: cellular component
Evidence codes: IBA biological aspect of ancestor; IEA electronic annotation; ISS sequence or structural similarity

Genes annotated directly (4):
- A0A8W4FGL5: part of, IBA; IEA
- PSMC5 (proteasome 26S subunit, ATPase 5): part of, ISS; IEA
- SEM1 (SEM1, 26S proteasome complex subunit): part of, IBA; IEA
- ZFAND2B (zinc finger AN1-type containing 2B): colocalizes with, IEA

Genes annotated directly: part of, IEA (31):
- PRICKLE1 (prickle planar cell polarity protein 1)
- PSMA1 (proteasome 20S subunit alpha 1)
- PSMA2 (proteasome 20S subunit alpha 2)
- PSMA4 (proteasome 20S subunit alpha 4)
- PSMA5 (proteasome 20S subunit alpha 5)
- PSMA6 (proteasome 20S subunit alpha 6)
- PSMB1 (proteasome 20S subunit beta 1)
- PSMB10 (proteasome 20S subunit beta 10)
- PSMB2 (proteasome 20S subunit beta 2)
- PSMB3 (proteasome 20S subunit beta 3)
- PSMB4 (proteasome 20S subunit beta 4)
- PSMB7 (proteasome 20S subunit beta 7)
- PSMB8 (proteasome 20S subunit beta 8)
- PSMB9 (proteasome 20S subunit beta 9)
- PSMC1 (proteasome 26S subunit, ATPase 1)
- PSMC2 (proteasome 26S subunit, ATPase 2)
- PSMC4 (proteasome 26S subunit, ATPase 4)
- PSMD1 (proteasome 26S subunit, non-ATPase 1)
- PSMD10 (proteasome 26S subunit, non-ATPase 10)
- PSMD11 (proteasome 26S subunit, non-ATPase 11)
- PSMD14 (proteasome 26S subunit, non-ATPase 14)
- PSMD2 (proteasome 26S subunit ubiquitin receptor, non-ATPase 2)
- PSMD3 (proteasome 26S subunit, non-ATPase 3)
- PSMD4 (proteasome 26S subunit ubiquitin receptor, non-ATPase 4)
- PSMD6 (proteasome 26S subunit, non-ATPase 6)
- PSMD7 (proteasome 26S subunit, non-ATPase 7)
- PSMD8 (proteasome 26S subunit, non-ATPase 8)
- PSME3 (proteasome activator subunit 3)
- UBR1 (ubiquitin protein ligase E3 component n-recognin 1)
- VCP (valosin containing protein)
- ZFAND2A (zinc finger AN1-type containing 2A)

Further genes annotated to more specific terms (15):
- A0A286ZS34
- ADRM1 (ADRM1 26S proteasome ubiquitin receptor)
- PSMA3 (proteasome 20S subunit alpha 3)
- PSMA7 (proteasome 20S subunit alpha 7)
- PSMA8 (proteasome 20S subunit alpha 8)
- PSMB11 (proteasome subunit beta 11)
- PSMB6 (proteasome 20S subunit beta 6)
- PSMC3 (proteasome 26S subunit, ATPase 3)
- PSMD13 (proteasome 26S subunit, non-ATPase 13)
- PSMD5 (proteasome 26S subunit, non-ATPase 5)
- PSMD9 (proteasome 26S subunit, non-ATPase 9)
- PSME1 (proteasome activator subunit 1)
- PSME2 (proteasome activator subunit 2)
- PSME4 (proteasome activator subunit 4)
- UBQLN4 (ubiquilin 4)
